Organism: Homo sapiens
Source: Harmonizome dataset COSMIC Cell Line Gene Mutation Profiles
Set type: cell line
Association: gene-cell line associations by mutation of gene in cell line
Measurement: gene mutation by data aggregation

Genes (342):
ASGR1, TNC, KIAA0319L, TRAPPC10, DAO, LRP1, UGT3A2, MYBBP1A, AMDHD2, SUSD3, MUC4, TBC1D30, STAB2, MAP7D1, KCNH2, ZNF208, S100A7A, DNAH10, ZNF614, EPB41L2, SERPINA6, TENT5C, XDH, ZNF217, MAP4K1,
DNAH17, ADAM23, PNMA3, MUC16, ACP2, ALDH3A1, CDC27, ERBB3, POLN, SLC25A21, GXYLT2, SEMA4C, TPTE, RAB3GAP1, ADAM29, FBXL4, SPO11, EDEM3, MED12, DMRT2, ZNF251, DPP10, PPP1R3A, CCDC144A, OXGR1,
OR52A1, ROBO4, RASSF5, EFCAB5, TP63, NOSIP, POLG, BTBD9, PKN1, OR1J1, SCARA5, TTC39A, SPTBN2, PIK3CG, RP1L1, CYP2A13, TTC13, CTU2, KHDC1L, CASP10, GCNT4, KCNC2, FADS6, ZSCAN5A, ZNF33A,
NAXD, HLA-DOA, KL, FAM234B, KIAA1217, OC90, CLSTN2, F2RL2, NPTXR, CELSR1, MBOAT1, PSG1, PSMA8, OBSCN, GRM5, ADGRB3, UBE3A, EXOC1, SCUBE3, KLB, RUFY1, OLFM3, AGFG1, TLR9, ARNT,
XIRP2, MADD, DPEP2, CSMD3, NUP155, MEI1, BIRC6, COL4A3, SV2C, APOB, CLVS1, CYLC2, MYH1, TOGARAM2, PLOD3, OR1J2, FGL2, ADAM19, ATR, SYT14, MYH13, MYLK2, ZBTB41, GRIA4, INSRR,
LRRC14B, ZNF880, SF3B1, PTK2B, AIF1, MYOG, DPP9, SNRNP200, AKAP13, SMG5, KCNA6, NEB, MYO15A, OR4S2, NSD2, ADAMTS13, ARL4C, HDAC2, ANKRD34B, ZNF280C, IL33R, KHDC1, COL5A1, ARHGAP33, WHR1,
SLC16A14, CEMP1, RYR3, TAF1L, OR7C2, ZNF862, CPNE5, RBSN, ANKRD26, NXPH2, COBL, ZNF546, RYR2, MAEL, FLRT3, ANKRD18A, CTC1, FRYL, CRISP3, PLD3, LAMA5, CECR2, ZNF225, PCSK5, PSPH,
RNPEPL1, HSP90AA1, CARD6, CD163, PABPC3, GRIK4, GUCA1B, COL7A1, TTLL6, DLGAP4, GNB4, ADRA1A, SERPINA2, GRIA1, GRHL2, SMR3B, ETV5, ZNF543, OGT, PKLR, NLRC5, ACACA, EGFL8, TNPO1, OR51B4,
SLC22A13, SCN11A, TTN, ROBO2, NLRC3, RPS6KA2, EPN1, GNG3, MPPED2, MTMR4, ACHE, KATNA1, VCAN, NR1I3, ZNF644, INF2, CRACD, MTUS1, ATG9A, ZNF831, OPRD1, DCAF12L1, IL1R2, ADGRF2P, H2BC11,
GPR4, TACR3, LHX3, VPS50, OR4D11, PRKRA, OTUD3, PHF21B, RELB, KRT17, ACBD5, MYO5C, ANLN, NUDT14, SCN10A, ZNF835, ARGFX, FZD7, LOXL4, TRAF1, PCLO, NCAN, NAT10, GOLGA5, ALS2,
ERICH6, ARHGEF7, PLIN1, KLC4, REST, CCDC144BP, EPS8L3, ST14, RCSD1, CEACAM18, TRPM1, SH3BP4, PRC1, EDIL3, METTL25B, SAT1, HNRNPA1, SMARCAD1, CRHR1, ZSCAN25, SYT1, ZNF786, AMER3, NUP210L, NPSR1,
ARHGAP5, CNTRL, CPB2, PJA1, RSPH3, BRAF, TESPA1, ZNF446, TRA2B, MYRIP, USH1G, NHS, CYP4F2, NIN, SAMD7, SIDT1, ITGB8, MYH11, DNAH8, FHL2, PLEKHG4B, ZDBF2, PSG9, NOVA1, TUBB2A,
ACTL7A, RGL2, RBM19, DOCK6, ZNF28, DCP1B, TNFRSF8, ANKRD36, GAPVD1, COL11A2, MMP28, SLC22A8, ADGRA2, PI4K2B, CILP2, TNXB, SPATA13, PAPPA, CACNA1H, RELN, CACNA2D3, NUTM2G, GPSM2, ANK3, ABCA13,
R3HCC1, FER1L6, MGAT4A, TMEM50B, SLC4A5, KYNU, GARNL3, SPDEF, NAT2, GLI1, LGSN, VWA3A, DCAF1, BIRC5, MYO18A, ZMYM4, LMOD1

Set: COLO-829
disease: malignant melanoma (Cell Line Ontology, CLO_0002563)
